# TRERF1 (transcriptional regulating factor 1)

Organism: Homo sapiens
Source: ChEA3 tissue library, all tissues
Content: genes co-expressed with the factor in samples of this tissue

Co-expressed genes (300):
PHKA1P1, RP3-336K20__B.2, LARP1P1, AKNA, RP11-430L17.1, ARHGAP45, FMNL1, ARHGEF1, NBEAL2, GRK2, NLRC5, ST13P10, CCDC88C, RPL31P47, SP7, PLCB2, KDM2A, RP11-95J11.1, TMC8, ETS1, ADGRE5, ITGAL, ARHGAP30, ARHGAP4, TRAPPC10,
PIK3CD, IL17RA, SUN2, RP11-229P13.27, DOCK2, MYO1F, WIPF1, IKZF1, DOCK8, ADCY7, XPO6, MCF2, WAS, HCLS1, CDC42SE1, CYTH1, MCL1, CSK, KLF13, CORO1A, GMIP, PTPRC, GRK6, RASGRP2, LCP1,
ADAM8, MAP3K3, ELF4, VASP, SETD1B, NEIL1, C11orf21, VSIR, EVI2B, PLEKHA3P1, SH3BP1, SLC12A9, CCDC88B, ARAP1, PBX2, DENND4B, PSD4, ZDHHC18, ARRB2, COTL1, RNF166, SMAP2, PSTPIP1, RGL2, GNAI2,
MYO9B, RIPOR2, ATG16L2, RNF44, SF1, RP11-481N16.1, LRCH4, NCKAP1L, DCAF15, ZAP70, PREX1, STAT6, CYTH4, EMB, RASAL3, UNC13D, LGALS17A, RPS6KA1, PXN, NLRC3, MLPH, EVL, RASSF5, BCL9L, MYO1G,
CARMIL2, TMEM25, PACS1, BHLHE22, ARHGAP27, TYK2, TGOLN2, PRSS53, GPSM3, TGFB1, ATP2A3, HLA-B, DOCK11, CALR4P, RP11-274B21.2, CSF2RB, CARD11, CBL, AP5B1, ZNF592, ACTR2, CD4, TBC1D2B, ITGAX, FGD3,
PPP6R1, EFHD2, STK10, CTD-2207O23.3, ABTB1, CHD3, LILRA1, SIRPB1, BRD2, RAB44, SSH2, DIAPH1, NFAM1, NADK, CSNK1G2, ARHGAP9, DENND1C, SIRPB2, CTB-133G6.1, NLRP1, NUP210, APBB1IP, SELPLG, PPP1R18, JAK3,
STAT5B, TCIRG1, THEMIS2, ARHGAP25, CD3E, RASA3, PARVG, USP36, ABCA7, RP11-488L18.4, RIN3, RGS14, EML3, LFNG, MOB3A, P2RY13, BTN3A1, ANKRD13D, CNN2, DPEP2, TNFRSF10C, ITGAM, IL10RA, SIPA1, R3HDM4,
STK4, PTPN6, KLF2, DENND3, FRAT1, SHKBP1, SORL1, GVINP1, AOAH, DPRXP4, AC013264.1, PPM1M, CFP, HRH2, NCF2, FRAT2, N4BP1, APOBR, SEMA4D, TLN1, TAGAP, GTPBP1, CD5, INPP5D, FRS3,
HLA-E, SRRM2, EHBP1L1, SEMA4B, LARP1, PABPC1, OR7E126P, MAML1, TMC6, DOK3, DOCK10, SEPTIN9, FYB1, MSN, PRMT2IP, HLA-A, SAP25, ZNF646, MYH9, CD6, TRANK1, SPI1, RASGRP4, RASSF2, GLT1D1,
LILRA2, FPR1, WDR82, SLC12A6, PIK3R5, HLA-C, CXCR2, FGR, TRIM25, TCF7, NOD2, PRR12, TXNIP, CREBBP, RARA, SP1, IL6R, CSF3R, SAMHD1, UBP1, PKN1, INPP4A, ADAR, CLASRP, FBRS,
ZYX, KCNAB2, TTLL13, CXCR1, ACAP1, HCK, DGKZ, FUS, PRKCD, TLR9, LRRC25, CEACAM3, ATP8B2, SLC6A6, ICAM3, NIN, SMCR8, MMP25, RNF213, KNOP1P2, DDX17, ZNF746, LILRB3, TRAPPC14, LYN,
STK38, PHF12, ADGRE3, MYLIP, PTPRE, TPT1, FAM53B, PPP4R3A, PARP8, MNDA, ARHGEF18, HNRNPUL1, MLLT6, CHST11, TMEM71, P2RY8, MPEG1, ZNF384, ACIN1, ZNF710, IRAK3, PTPRJ, CLEC7A, LYZ, TLR8
